Gene set: PMC9174458-Table 4.xls-pVADvCS Only Down 246-Unnamed 2
Species: Homo sapiens
Database: Enrichr library Rummagene signatures
Study: PMC9174458
Set type: gene sets mined from supplementary tables of open-access papers
Resource: https://rummagene.com/

Labelled down (151):
ABCB8, ACAT1, ACP4, ADGRG3, ADPRH, AGMAT, AHCY, AIP, AKT2, ALDH3B2, ANGPTL4, ARHGAP45, ARL13A, ARPC5, ASPNAT, AVPR1B, B9D2, BECN2, BICDL2, BRD7, BRI3, CAPNS1, CASKIN2, CDK2AP2, CDKN2A,
CDKN2B, CDV3, CERS2, CHCHD10, CISH, CNNM4, COX20, CREB3, CSRP2, DACT3, DHRS13, DMWD, DOHH, DPYSL4, EIF2B4, EIF3I, EIF4EBP1, ELF5, ELOA, EMC4, EMX2, ENO2, ERH, ETHE1, EVPL,
EXO1, FABP4, FAM124B, FAM167B, FAM187A, FBXO28, FZD10, GEMIN7, GNL2, GOT1, GP5, HDGF, HNRNPA2B1, HNRNPU, HSP90AB1, HSP90AB3P, IGFBP5, IL27RA, ING1, INS, JAM3, KCNAB3, KDM6B, KDM8, KLK14,
LEPROTL1, LIN7B, LRTOMT, MED18, MEN1, MGAT2, MIS18A, MPDU1, MRPL16, MRPL28, MRTO4, MSL3, MTARC2, MYL12A, MYL12B, MYO1C, NDUFB11, NKG7, NOLC1, NUCKS1, OAZ1, PABPN1, PES1, PEX5, PGLYRP2,
PKN1, PLPBP, POGK, PPP1CA, PRKACA, PROX2, PSCA, PSMB10, PTGES3L, RBM25, RCC1, REEP2, RFC2, RIT1, ROMO1, RPAP1, RPS29, RRBP1, RWDD1, S100A8, SACK1H, SEMA6C, SERBP1, SH2D2A, SHISA5,
SIRT1, SLC25A37, SLC27A1, SLC35H1, SPHK1, STC1, TGFB1I1, TMED3, TMEM150A, TMEM200C, TNF, TOMT, TRAFD1, TRH, TSLIG3C, TYROBP, UBE2J2, UBXN6, UPF3B, URM1, VARS1, VPS51, ZBTB18, ZC3H13, ZMAT5,
ZNF23
